Organism: Rattus norvegicus
Source: miEAA, miRWalk GO mature

microRNAs (1):
- rno-let-7d-5p

microRNA set: GO0045472 response to ether
